Organism: Homo sapiens
Source: Harmonizome dataset Pathway Commons Protein-Protein Interactions
Set type: interacting protein
Association: protein-protein associations from low-throughput or high-throughput protein-protein interaction data
Measurement: association by data aggregation

Genes (40):
- MAD2L1 (mitotic arrest deficient 2 like 1)
- MAZ (MYC associated zinc finger protein)
- NIBAN2 (niban apoptosis regulator 2)
- DHX16 (DEAH-box helicase 16)
- COPG2 (coat protein complex I subunit gamma 2)
- COPE (coat protein complex I subunit epsilon)
- GBA1 (glucosylceramidase beta 1)
- SASS6 (SAS-6 centriolar assembly protein)
- LGR4 (leucine rich repeat containing G protein-coupled receptor 4)
- DHX40 (DEAH-box helicase 40)
- ERBB4 (erb-b2 receptor tyrosine kinase 4)
- COPG1 (coat protein complex I subunit gamma 1)
- ARCN1 (archain 1 coat protein complex I subunit delta)
- DHX33 (DEAH-box helicase 33)
- RBM45 (RNA binding motif protein 45)
- GET4 (guided entry of tail-anchored proteins factor 4)
- COPB2 (coat protein complex I subunit beta 2)
- ETF1 (eukaryotic translation termination factor 1)
- PFAS (phosphoribosylformylglycinamidine synthase)
- MEGF10 (multiple EGF like domains 10)
- KEAP1 (kelch like ECH associated protein 1)
- COPB1 (coat protein complex I subunit beta 1)
- NIPSNAP2 (nipsnap homolog 2)
- PGAM5 (PGAM family member 5, mitochondrial serine/threonine protein phosphatase)
- DPP3 (dipeptidyl peptidase 3)
- COPA (coat protein complex I subunit alpha)
- UBC (ubiquitin C)
- DHX8 (DEAH-box helicase 8)
- TMEM160 (transmembrane protein 160)
- DHX15 (DEAH-box helicase 15)
- TSC22D4 (TSC22 domain family member 4)
- DHX38 (DEAH-box helicase 38)
- FUOM (fucose mutarotase)
- SLC34A2 (solute carrier family 34 member 2)
- COPZ1 (coat protein complex I subunit zeta 1)
- MCMBP (minichromosome maintenance complex binding protein)
- SLK (STE20 like kinase)
- DNHD1 (dynein heavy chain domain 1)
- NUDCD1 (NudC domain containing 1)
- SQSTM1 (sequestosome 1)

Gene list: VWA8
von Willebrand factor A domain containing 8.  (NCBI Entrez Gene Database, 23078)
Link: http://www.ncbi.nlm.nih.gov/gene/23078
